# Neurotrophic Keratitis

Organism: Homo sapiens
Source: Harmonizome dataset DisGeNET Gene-Disease Associations
Set type: disease
Association: gene-disease associations curated from genetic association studies
Measurement: genetic association by data aggregation from genome-wide association and other genetic association studies

Genes (7):
- TBPL1 (TATA-box binding protein like 1)
- TAC1 (tachykinin precursor 1)
- SEMA3C (semaphorin 3C)
- TMSB4X (thymosin beta 4 X-linked)
- TYRP1 (tyrosinase related protein 1)
- NGF (nerve growth factor)
- NRP1 (neuropilin 1)

Link: https://www.disgenet.org/browser/0/1/0/C0339296
